GO term: double-strand break repair via break-induced replication
Species: Candida albicans SC5314
Database: Gene Ontology annotations
Description: The error-free repair of a double-strand break in DNA in which the centromere-proximal end of a broken chromosome searches for a homologous region in an intact chromosome. DNA synthesis initiates from the 3' end of the invading DNA strand, using the intact chromosome as the template, and progresses to the end of the chromosome.
Identifier: GO:0000727
Parent terms: is a double-strand break repair via homologous recombination
Aspect: biological process
Evidence codes: IBA biological aspect of ancestor

Genes annotated directly: involved in, IBA (11):
- CDC47 (DNA replication licensing factor MCM7)
- PSF2 (DNA replication protein)
- SLD5 (DNA replication protein)
- MCM6 (MCM DNA helicase complex subunit)
- CAALFM_C600540WA (uncharacterized protein)
- CDC45 (DNA replication initiation factor)
- CAALFM_CR03340CA (uncharacterized protein)
- MCM3 (MCM DNA helicase complex subunit)
- CDC54 (MCM DNA helicase complex subunit)
- CDC46 (MCM DNA helicase complex subunit)
- MCM2 (MCM DNA helicase complex subunit)
